# miRNA catabolic process

Organism: Bos taurus
Source: Gene Ontology annotations
Aspect: biological process
Evidence codes: IBA biological aspect of ancestor; IEA electronic annotation; ISS sequence or structural similarity

The chemical reactions and pathways resulting in the breakdown of miRNA, microRNA, a class of single-stranded RNA molecules of about 21-23 nucleotides in length, which regulates gene expression.

Genes annotated directly (3):
- DIS3L2 (DIS3 like 3'-5' exoribonuclease 2): involved in, IBA; IEA
- PARN (poly(A)-specific ribonuclease): involved in, ISS
- ZC3H12A (zinc finger CCCH-type containing 12A): involved in, ISS; IEA

Genes annotated directly: involved in, IEA (5):
- LIN28A (lin-28 RNA binding posttranscriptional regulator A)
- LIN28B (lin-28 homolog B)
- LOC132343974 (protein lin-28 homolog A-like)
- SND1 (staphylococcal nuclease and tudor domain containing 1)
- TUT4 (terminal uridylyl transferase 4)

Further genes annotated to more specific terms (5):
TENT2, ELOC, LOC132343864, E1BJ20, G3MXN8

Identifier: GO:0010587
Synonyms: microRNA catabolic process
Parent terms: is a RNA catabolic process; is a miRNA metabolic process
Child terms with annotated genes: target-directed miRNA degradation (5)
